Set: hoxd13
Species: Homo sapiens
Database: Harmonizome dataset GeneRIF Biological Term Annotations
Description: homeobox D13. This gene belongs to the homeobox family of genes. The homeobox genes encode a highly conserved family of transcription factors that play an important role in morphogenesis in all multicellular organisms. Mammals possess four similar homeobox gene clusters, HOXA, HOXB, HOXC and HOXD, located on different chromosomes, consisting of 9 to 11 genes arranged in tandem. This gene is one of several homeobox HOXD genes located in a cluster on chromosome 2. Deletions that remove the entire HOXD gene cluster or the 5' end of this cluster have been associated with severe limb and genital abnormalities. Mutations in this particular gene cause synpolydactyly. [provided by RefSeq, Jul 2008] (NCBI Entrez Gene Database, 3239)
Set type: biological term
Association: gene-biological term associations from literature-supported statements describing functions of genes
Measurement: association by literature curation

Genes (7):
FHL1, GLI3, HOXD11, HOXD12, HOXD13, HOXD9, SPD3
